negative regulation of blood pressure (GO:0045776)
Homo sapiens, miEAA, GO Annotations indirect mature

microRNAs (96):
hsa-miR-6822-5p hsa-miR-148a-3p hsa-miR-4770 hsa-miR-335-5p hsa-miR-30c-5p hsa-miR-4269 hsa-miR-5584-5p hsa-miR-30b-3p hsa-miR-3122 hsa-miR-644a hsa-miR-200c-3p hsa-miR-155-5p hsa-miR-6729-3p hsa-miR-147a hsa-miR-4797-3p hsa-miR-363-5p hsa-miR-4286 hsa-miR-6513-5p hsa-miR-887-5p hsa-miR-8485 hsa-miR-6867-5p hsa-miR-30c-1-3p hsa-miR-6785-5p hsa-miR-6811-3p hsa-miR-543
hsa-miR-6734-3p hsa-miR-4735-3p hsa-miR-149-3p hsa-miR-6779-5p hsa-miR-892c-5p hsa-miR-146a-5p hsa-miR-3689c hsa-miR-6751-3p hsa-miR-6514-3p hsa-miR-4264 hsa-miR-1199-5p hsa-miR-574-5p hsa-miR-3913-5p hsa-miR-6088 hsa-miR-9500 hsa-miR-214-5p hsa-miR-7855-5p hsa-miR-4710 hsa-miR-6867-3p hsa-miR-33b-3p hsa-miR-450a-1-3p hsa-miR-4537 hsa-miR-383-3p hsa-miR-4747-5p hsa-miR-1273h-5p
hsa-miR-143-3p hsa-miR-5196-5p hsa-miR-6768-5p hsa-miR-3622a-5p hsa-miR-5708 hsa-miR-4708-5p hsa-miR-6883-5p hsa-miR-3165 hsa-miR-6780a-5p hsa-miR-9-5p hsa-miR-550a-3-5p hsa-miR-26a-5p hsa-miR-30c-2-3p hsa-miR-6745 hsa-miR-148b-3p hsa-miR-26b-5p hsa-miR-7106-5p hsa-miR-519e-3p hsa-miR-4662a-5p hsa-miR-18a-5p hsa-miR-3689b-3p hsa-miR-6788-5p hsa-miR-24-3p hsa-miR-4713-5p hsa-miR-335-3p
hsa-miR-629-3p hsa-miR-1271-3p hsa-miR-3127-3p hsa-miR-6750-5p hsa-miR-515-3p hsa-miR-3689a-3p hsa-miR-224-5p hsa-miR-30b-5p hsa-miR-6799-5p hsa-miR-548n hsa-miR-4708-3p hsa-miR-125b-5p hsa-miR-152-3p hsa-miR-6756-3p hsa-miR-3911 hsa-miR-4474-5p hsa-miR-18b-5p hsa-miR-4728-5p hsa-miR-550a-5p hsa-miR-6715b-5p hsa-miR-361-3p
